TET1 (tet methylcytosine dioxygenase 1)
Homo sapiens, ChEA3 tissue library, endocrine glands

Content: genes co-expressed with the factor in samples of this tissue

Co-expressed genes (300):
ZBTB1, ANKRD36C, SPDYE6, RAB40A, RP11-458D21.5, TAOK1, WRN, ZNF451, C3orf38, ZNF12, SPDYE2, RSU1P3, RP11-755J8.1, CCSAP, DYNAP, LTN1, UBXN8, ZNF124, AGO2, HOXA1, ANKRD20A17P, ZNF280D, MROH9, SEPTIN7P6, FBXL13,
RP11-1280N14.3, SPDYE2B, DYRK2, BP-2189O9.2, NBPF14, AC006116.20, SDHAP1, UBE2Q2P6, NOTCH2NLA, MEF2C, ZNF407, TTC6, DNAJC9, POU3F2, ATP5PDP4, RAB40AL, HMOX1, RP11-646I6.3, CSNK1A1, ZKSCAN8, ADH1A, PDPK2P, CSPG4P10, ZNF808, IFI44L,
APBB1IP, CTDSPL2, SPDYE16, DONSON, IMPA1P1, PPAT, SNRPCP4, PPP2R2B, CSPG4, SMIM2, LINC00680, RP11-134E15.1, SMG1P1, CTD-3018O17.6, RP11-188C12.2, SIGLEC14, NTAN1P2, CSNK1G1, ZNF442, RP11-392A14.9, PTH2R, PDXDC2P, SPDYE1, DIP2C-AS1, RP11-467H10.1,
CASP8AP2, ZCCHC8, TULP4, SMG1P5, ADAD1, PAXBP1, PTCD3, MRPS6P2, RP11-1023L17.1, CSPG4P11, DNM1P51, RP11-308D16.2, STON2, AP002962.1, RPSAP51, MKLN1, RP11-526A4.1, CHD9, RIC1, TAS2R46, NCK1, MTRF1L, FGF14, RP11-82O19.2, ADAM20P1,
BAG4, PGAP1, TUT7, SERTAD4BP, MARCHF1, ANKRD20A19P, CREB1, VIM2P, ZBTB34, RP11-1319K7.1, RP11-195E2.2, RP5-1173I20.1, TUBGCP3, DCTN5, STK4, TFPI, GPATCH2L, BX004987.1, SRP54-AS1, TICAM2, HSPE1P27, HSPA14, MUSK, LCOR, PRTG,
PPP3CC, CD5L, NBPF9, UHRF2, UBE3A, ZNF655, RPL21P44, ZNF460, XX-CR54.1, RAB28P5, RP11-504P24.3, ZRSR2P1, ZRANB1, RP11-814E24.3, HLA-L, NRP1, ZNF761, RP11-545M17.3, COX7CP1, GK2, AC069154.4, HAPSTR1, FDPSP7, PRIM2, ZNF267,
RP11-415D17.1, INO80D, RP11-15H20.8, TOGARAM1, DMXL2, ZNF518A, RPL7L1P9, AC002429.5, PEAK1, ACTG1P3, RP1-121G13.3, ANKFN1, ZNF644, TMF1, RP11-6L6.2, ZNF37A, CIR1P2, RP5-1009N12.1, GNPNAT1, BMS1P4, KRT18P26, SMG1P3, BET1, AP000705.8, RP11-815J4.6,
SMG1, N4BP2, PMM2, ULK4P3, RP11-139K1.2, TAS2R31, SYF2P2, PARGP1, ATXN7, EIF2AK3, TMEM167A, OFCC1, IDI2, PRKG1, PHB1P19, CTD-2370N5.3, BNIP2, MTND1P11, GTF2IP12, CCDC150P1, KIF27, BEND3P1, UBE4A, TAS2R30, DCLRE1CP1,
FGL1, UBE2V2P2, REV3L, SLCO5A1, CYP2A6, NUDT3, STAG3, RP11-439E19.6, MLLT10, MOB1A, RIF1, SIGLEC10, BMS1P1, RBMXL2, BANF1P4, SMURF1, H3C13, PPP1R12B, DNAJB14, RP11-802O23.4, PCBP2P1, ZNF107, ADGRE4P, SPDYE5, ULK4P2,
RP11-40B20.1, LGALS9B, RP11-98L12.2, AC004381.8, POLR1HASP, AF011889.5, GPBAR1, RP3-497J21.1, PDPR, CEP295, ADRB3, AC015688.3, FGF10, BMS1P22, SPIC, SPOPL, PHB1P7, TPST1, SNRK, NBPF12, RP11-145E5.5, RP11-43F13.1, RP11-382A20.1, CXCR2P1, FOXJ3,
TKTL1, CASP1, FUT4, UHRF2P1, SRP54, CD200R1L, VN1R71P, RP11-501C14.7, MED6, HNRNPA1P31, ERVK3-1, TAF9B, TASL, OR2A1, CD200R1, RBBP4P2, MTND6P7, GLULP3, IQUB, ZNF479, STYXL2, RP11-98J23.2, MIA-RAB4B, ULK4, PTPRQ,
AC006028.11, HRH2, B4GALNT2, IRF8, CELF2, MBNL1, WDR45BP1, NKX6-2, RP11-15B24.5, PRICKLE2, UBE2Q2P16, COX7BP2, ABHD17B, ODF1, C21orf91, ZNF586, RIOX1, ARIH2, WBP1LP7, C1QTNF7, RP11-488L18.4, DUXAP9, ADIPOQ, CECR7, AKAP9
